# LOC646329 (long independently transcribed non-coding RNA, p53 induced transcript)

Organism: Homo sapiens
Source: LncTarD

Negatively regulated targets (1):
- MIR29B1 (microRNA 29b-1): Colorectal cancer, sponge, cell cycle(+); PMID 32034483
